microRNA set: GO0005042 netrin receptor activity
Species: Mus musculus
Database: miEAA, miRWalk GO mature

microRNAs (6):
- mmu-miR-149-5p
- mmu-miR-24-3p
- mmu-miR-425-5p
- mmu-miR-9-5p
- mmu-miR-30e-5p
- mmu-miR-15a-5p
